Organism: Homo sapiens
Source: miEAA, miRPathDB GO Biological process mature

microRNAs (5):
hsa-miR-205-5p hsa-miR-29b-3p hsa-miR-31-5p hsa-miR-33b-5p hsa-miR-9-5p

microRNA set: response to platelet-derived growth factor
